microRNA set: nuclear glucocorticoid receptor binding (GO:0035259)
Species: Mus musculus
Database: miEAA, GO Annotations indirect mature

microRNAs (60):
mmu-let-7b-5p, mmu-miR-106a-5p, mmu-miR-106b-5p, mmu-miR-1192, mmu-miR-124-3p, mmu-miR-125a-5p, mmu-miR-125b-5p, mmu-miR-132-3p, mmu-miR-136-5p, mmu-miR-140-5p, mmu-miR-145a-5p, mmu-miR-155-5p, mmu-miR-15a-5p, mmu-miR-15b-5p, mmu-miR-16-5p, mmu-miR-17-5p, mmu-miR-181a-5p, mmu-miR-1906, mmu-miR-1907, mmu-miR-1928, mmu-miR-195a-5p, mmu-miR-1970, mmu-miR-20a-5p, mmu-miR-221-3p, mmu-miR-222-3p,
mmu-miR-223-3p, mmu-miR-23b-3p, mmu-miR-23b-5p, mmu-miR-24-3p, mmu-miR-26a-5p, mmu-miR-27a-3p, mmu-miR-27b-3p, mmu-miR-297a-5p, mmu-miR-301b-3p, mmu-miR-320-3p, mmu-miR-322-5p, mmu-miR-324-3p, mmu-miR-33-5p, mmu-miR-340-5p, mmu-miR-344d-3p, mmu-miR-344e-3p, mmu-miR-346-5p, mmu-miR-3473c, mmu-miR-376b-3p, mmu-miR-410-3p, mmu-miR-466d-5p, mmu-miR-466i-5p, mmu-miR-466k, mmu-miR-466l-5p, mmu-miR-495-3p,
mmu-miR-497a-5p, mmu-miR-503-5p, mmu-miR-5101, mmu-miR-590-3p, mmu-miR-599, mmu-miR-697, mmu-miR-758-3p, mmu-miR-7b-5p, mmu-miR-9-5p, mmu-miR-93-5p
